Organism: Xenopus laevis
Source: Gene Ontology annotations
Aspect: molecular function
Evidence codes: IEA electronic annotation; ISS sequence or structural similarity

Genes annotated directly (6):
- ago2.L (argonaute 2, RISC catalytic component L homeolog): enables, ISS; IEA
- dcps.L (decapping enzyme, scavenger L homeolog): enables, IEA
- ncbp3.S (nuclear cap binding subunit 3 S homeolog): enables, IEA
- ago2.S (argonaute 2, RISC catalytic component S homeolog): enables, IEA
- ncbp2.L (nuclear cap binding protein subunit 2 L homeolog): enables, ISS
- ncbp3.L (nuclear cap binding subunit 3 L homeolog): enables, IEA; ISS

GO term: RNA 7-methylguanosine cap binding
Binding to a 7-methylguanosine group added cotranscriptionally to the 5' end of RNA molecules transcribed by polymerase II.
Identifier: GO:0000340
Synonyms: RNA m7G cap binding
Parent terms: is a RNA cap binding
